thiamine transmembrane transport
Mus musculus, Gene Ontology annotations

The process in which thiamine is transported across a membrane. Thiamine is vitamin B1, a water soluble vitamin present in fresh vegetables and meats, especially liver.

Identifier: GO:0071934
Synonyms: thiamin transmembrane transport; thiamine membrane transport; vitamin B1 transmembrane transport
Parent terms: is a thiamine transport; is a vitamin transmembrane transport; is a azole transmembrane transport; is a pyrimidine-containing compound transmembrane transport
Child terms with annotated genes: thiamine pyrophosphate transmembrane transport (2)
Aspect: biological process
Evidence codes: IDA direct assay; IEA electronic annotation; IMP mutant phenotype; ISO sequence orthology; ISS sequence or structural similarity

Genes annotated directly (6):
- Slc19a2 (solute carrier family 19 (thiamine transporter), member 2): involved in, IMP (has start location extracellular region; has end location cytoplasm; occurs in intestine) PMID:19879271; IDA PMID:24961373
- Slc19a3 (solute carrier family 19, member 3): involved in, IMP (has start location extracellular region; has end location cytoplasm; occurs in intestine) PMID:19879271
- Slc22a1 (solute carrier family 22 (organic cation transporter), member 1): involved in, IDA PMID:24961373; IDA PMID:35469921; IEA; ISO
- Slc22a2 (solute carrier family 22 (organic cation transporter), member 2): involved in, ISS; IEA; ISO
- Slc47a1 (solute carrier family 47, member 1): involved in, IEA
- Slc47a2 (solute carrier family 47, member 2): involved in, IEA

Further genes annotated to more specific terms (2):
Slc25a19, Slc44a4
